Set: female pregnancy
Species: Homo sapiens
Database: Harmonizome dataset GO Biological Process Annotations 2015
Description: The set of physiological processes that allow an embryo or foetus to develop within the body of a female animal. It covers the time from fertilization of a female ovum by a male spermatozoon until birth. (Gene Ontology, GO_0007565)
Link: http://amigo.geneontology.org/amigo/term/GO:0007565
Set type: biological process

Genes (84):
- THBD (thrombomodulin)
- FOSL1 (FOS like 1, AP-1 transcription factor subunit)
- HPGD (15-hydroxyprostaglandin dehydrogenase)
- ADCYAP1 (adenylate cyclase activating polypeptide 1)
- CLDN4 (claudin 4)
- NAMPT (nicotinamide phosphoribosyltransferase)
- GIP (gastric inhibitory polypeptide)
- PTHLH (parathyroid hormone like hormone)
- PSG6 (pregnancy specific beta-1-glycoprotein 6)
- PSG2 (pregnancy specific beta-1-glycoprotein 2)
- STAT5B (signal transducer and activator of transcription 5B)
- NPPA (natriuretic peptide A)
- PRL (prolactin)
- PGF (placental growth factor)
- BYSL (bystin like)
- SULT1E1 (sulfotransferase family 1E member 1)
- COMT (catechol-O-methyltransferase)
- LEP (leptin)
- OXTR (oxytocin receptor)
- TAC3 (tachykinin precursor 3)
- SPHK1 (sphingosine kinase 1)
- TGFB1 (transforming growth factor beta 1)
- EPYC (epiphycan)
- AGT (angiotensinogen)
- PSG7 (pregnancy specific beta-1-glycoprotein 7)
- PSG3 (pregnancy specific beta-1-glycoprotein 3)
- UCN (urocortin)
- CAD (carbamoyl-phosphate synthetase 2, aspartate transcarbamylase, and dihydroorotase)
- HFE (homeostatic iron regulator)
- OVGP1 (oviductal glycoprotein 1)
- RLN1 (relaxin 1)
- AQP2 (aquaporin 2)
- CRHR1 (corticotropin releasing hormone receptor 1)
- ADIPOR2 (adiponectin receptor 2)
- DHODH (dihydroorotate dehydrogenase (quinone))
- STS (steroid sulfatase)
- CRHBP (corticotropin releasing hormone binding protein)
- FOSL2 (FOS like 2, AP-1 transcription factor subunit)
- CORIN (corin, serine peptidase)
- RAMP2 (receptor activity modifying protein 2)
- PSG4 (pregnancy specific beta-1-glycoprotein 4)
- CLIC5 (CLIC family member 5)
- SCGB1A1 (secretoglobin family 1A member 1)
- PSG11 (pregnancy specific beta-1-glycoprotein 11)
- GNRH1 (gonadotropin releasing hormone 1)
- ADRA2C (adrenoceptor alpha 2C)
- PSG5 (pregnancy specific beta-1-glycoprotein 5)
- FOS (Fos proto-oncogene, AP-1 transcription factor subunit)
- HSD11B2 (hydroxysteroid 11-beta dehydrogenase 2)
- ADRA2B (adrenoceptor alpha 2B)
- ETS1 (ETS proto-oncogene 1, transcription factor)
- TGFB3 (transforming growth factor beta 3)
- TEAD3 (TEA domain transcription factor 3)
- STAT5A (signal transducer and activator of transcription 5A)
- IGFBP2 (insulin like growth factor binding protein 2)
- PSG1 (pregnancy specific beta-1-glycoprotein 1)
- OXT (oxytocin/neurophysin I prepropeptide)
- UMPS (uridine monophosphate synthetase)
- IGF2 (insulin like growth factor 2)
- IL1RN (interleukin 1 receptor antagonist)
- ADRA2A (adrenoceptor alpha 2A)
- BCL2 (BCL2 apoptosis regulator)
- EPN1 (epsin 1)
- RLN2 (relaxin 2)
- RARA (retinoic acid receptor alpha)
- LNPEP (leucyl and cystinyl aminopeptidase)
- COL16A1 (collagen type XVI alpha 1 chain)
- INSL4 (insulin like 4)
- UPRT (uracil phosphoribosyltransferase homolog)
- PSG9 (pregnancy specific beta-1-glycoprotein 9)
- PAPPA (pappalysin 1)
- TFCP2L1 (transcription factor CP2 like 1)
- IL4 (interleukin 4)
- AMBP (alpha-1-microglobulin/bikunin precursor)
- CD38 (CD38 molecule)
- IDO1 (indoleamine 2,3-dioxygenase 1)
- PRLHR (prolactin releasing hormone receptor)
- FSHB (follicle stimulating hormone subunit beta)
- ENDOU (endonuclease, poly(U) specific)
- FOSB (FosB proto-oncogene, AP-1 transcription factor subunit)
- ADM (adrenomedullin)
- CRH (corticotropin releasing hormone)
- UCP2 (uncoupling protein 2)
- AQP4 (aquaporin 4)
